Organism: Mus musculus
Source: Alliance of Genome Resources disease annotations
Evidence codes: IEA electronic annotation

Associated genes (1):
- Rdx (radixin): implicated via orthology, IEA based on RDX (Hsa)

Disease: autosomal recessive nonsyndromic deafness 24
An autosomal recessive nonsyndromic deafness that is characterized by prelingual onset with severe to profound, stable hearing loss and has material basis in mutation in the RDX gene on chromosome 11q22.
Identifier: DOID:0110482
Synonyms: autosomal recessive deafness 24; AUTOSOMAL RECESSIVE NONSYNDROMIC HEARING LOSS 24; DFNB24; RDX-RELATED CONDITION
Parent terms: is a autosomal recessive nonsyndromic deafness
